OMIM Gene-Disease Associations
Organism: Homo sapiens
Source: Harmonizome
Disease- or phenotype-causing gene mutations for heritable human diseases or phenotypes curated from biomedical publications

G6PD (hemolytic anemia due to g6pd deficiency)
HYDIN (ciliary dyskinesia, primary, 5)
LMBR1 (hypoplastic or aplastic tibia with polydactyly)
DOCK8 (hyper-ige recurrent infection syndrome, autosomal recessive)
AR (spinal and bulbar muscular atrophy of kennedy)
CRELD1 (atrioventricular septal defect, partial, with heterotaxy syndrome)
FEB7 (febrile seizures, familial, 7)
DNAH5 (ciliary dyskinesia, primary, 3, with or without situs inversus)
MEN1 (angiofibroma, somatic)
OAT (gyrate atrophy of choroid and retina with or without ornithinemia)
RIMS1 (cone-rod dystrophy 7)
VCP (inclusion body myopathy with early-onset paget disease and frontotemporal dementia 1)
MYH14 (deafness, autosomal dominant 4a)
MAFD9 ({major affective disorder-9, susceptibility to})
POMC ({obesity, early-onset, susceptibility to})
FANCM (fanconi anemia, complementation group m)
PBX1 (leukemia, acute pre-b-cell)
CLLS2 ({leukemia, chronic lymphocytic, susceptibility to, 2})
IHPS5 (pyloric stenosis, infantile hypertrophic, 5)
FGF10 (aplasia of lacrimal and salivary glands; Aplasia of the lacrimal and salivary glands (ALSG) is a rare autosomal dominant disorder characterized by aplasia, atresia or hypoplasia of the lacrimal and salivary glands leading to varying features since infancy such as recurrent eye infections, irritable eyes, epiphora, xerostomia, dental caries, dental erosion and oral inflammation. (Orphanet Rare Disease Ontology, Orphanet_86815))
DNMT1 (neuropathy, hereditary sensory, type ie)
SLC19A2 (thiamine-responsive megaloblastic anemia syndrome; Thiamine-responsive megaloblastic anemia (TRMA) is characterized by a triad of megaloblastic anemia, non-type I diabetes mellitus, and sensorineural deafness. (Orphanet Rare Disease Ontology, Orphanet_49827))
AMMEC (alport syndrome, mental retardation, midface hypoplasia, and elliptocytosis)
ABO ([blood group, abo system])
RPL15 (?diamond-blackfan anemia 12)
PDE6G (retinitis pigmentosa 57)
PNPLA1 (ichthyosis, congenital, autosomal recessive 10)
GNAO1 (epileptic encephalopathy, early infantile, 17)
COL4A3 (alport syndrome, autosomal dominant)
PRPS1 (gout, prps-related)
